Signature: Viral_Scott04_76genes
Species: Homo sapiens
Database: GeneSigDB
Description: TABLE 1. Selected genes up-regulated in invasive Tif-Fos cells* *RNA from Tif-puro (X3) and Tif-Fos (X3) cells was hybridized to Affymetrix GeneChips (Humangenome U95Av2)  and the gene expression profiles were analyzed using GeneSpring. Filtering on fold changes in Tif-Fos cells that are greater than those in Tif-puro cells by a factor of two identified 130 genes up-regulated by v-Fos. The table lists some of the genes that may be important for various aspects of invasion. Fold changes are given as an indication of expression differences and in some cases may be overestimated if the gene is undetectable in Tif-puro cells.
Tissue: Viral
Study organism: Human
Platform: affy_HG-U95Av2
Source paper: PMID 14749371, Table11

Genes (75):
CKS2, CLU, PRSS3, ORC2, TP53, APBB2, MMP3, ITGA3, TFPI, ARL4C, SHC3, MET, TFAP2A, BAX, CD9, CCNB1, LPXN, NR2F2, IL33R, STAC, CILK1, ITGA6, PTPRF, RHOBTB3, MAP4K2,
SDCBP, PIK3CB, LAMA3, FOXF2, CDKN3, FOXO1, PPT2, MAPRE2, CASP1, LGALS3BP, CDC20, NMU, ALX1, PIK3CD, TNFRSF10B, TM4SF1, CARD10, EPHA2, ADORA2B, GEM, SYNGR3, TNNT1, NMT2, LIFR, PKIA,
KRT18, PTTG1, GPRC5B, PTGER4, PTPRK, FZD2, TSPAN8, CXCL6, EPHB6, TNFRSF21, PPL, TUBB2B, EGFR, GPRC5A, PTGFR, ITGA2, RELN, PLAU, DIRAS3, SPOCK1, CTSC, FLNB, MMP1, RRAS2, CXCL1
